Organism: Gallus gallus
Source: Gene Ontology annotations
Aspect: molecular function
Evidence codes: IBA biological aspect of ancestor; IEA electronic annotation

Genes annotated directly (3):
- ARSB (arylsulfatase B): enables, IEA; IBA
- ARSI (arylsulfatase family member I): enables, IEA; IBA
- ARSJ (arylsulfatase family member J): enables, IEA; IBA

Genes annotated directly: enables, IEA (4):
- GNS (glucosamine (N-acetyl)-6-sulfatase)
- IDS (iduronate 2-sulfatase)
- SGSH (N-sulfoglucosamine sulfohydrolase)
- SULF2 (sulfatase 2)

Further genes annotated to more specific terms (7):
- SULF1 (sulfatase 1)
- GALNS (galactosamine (N-acetyl)-6-sulfatase)
- STS (steroid sulfatase)
- ARSG (arylsulfatase G)
- ARSA (arylsulfatase A)
- ARSD (arylsulfatase D)
- ARSK (arylsulfatase family member K)

GO term: sulfuric ester hydrolase activity
Catalysis of the reaction: RSO-R' + H2O = RSOOH + R'H. This reaction is the hydrolysis of a sulfuric ester bond, an ester formed from sulfuric acid, O=SO(OH)2.
Identifier: GO:0008484
Synonyms: sulfatase activity; sulphuric ester hydrolase activity
Parent terms: is a hydrolase activity, acting on ester bonds
Child terms with annotated genes: N-acetylgalactosamine-4-sulfatase activity (1); arylsulfatase activity (7); cerebroside-sulfatase activity (1); iduronate-2-sulfatase activity (1); N-acetylglucosamine-6-sulfatase activity (3); glucuronate-2-sulfatase activity (1); N-sulfoglucosamine-3-sulfatase activity (1); N-acetylgalactosamine-6-sulfatase activity (1)
